Subfertility, Female
Homo sapiens, Harmonizome dataset DisGeNET Gene-Disease Associations

Link: https://www.disgenet.org/browser/0/1/0/C0341869
Set type: disease
Association: gene-disease associations curated from genetic association studies
Measurement: genetic association by data aggregation from genome-wide association and other genetic association studies

Genes (33):
ADIPOR1, ADIPOR2, AR, BMAL1, CACNA2D2, CCN2, CEBPA, CEBPB, CYP17A1, CYP19A1, DCAF17, DHFR, ESR1, ESR2, FANCA, FSHB, LEP, LEPR, LHB, LIF, MAPK1, MAPK3, MTHFR, NR1I2, NR2F2,
NR4A1, NR5A2, NUP107, OTX2, PAPPA, PRL, SMO, TP53
